Organism: Rattus norvegicus
Source: miEAA, GO Annotations indirect mature

microRNAs (3):
rno-miR-106b-5p rno-miR-17-5p rno-miR-93-5p

microRNA set: importin-alpha family protein binding (GO:0061676)
